gestational diabetes
Mus musculus, Rat Genome Database disease ontology annotations

A diabetes mellitus that manifests during pregnancy.

Identifier: DOID:11714
Synonyms: GDM; gestational diabetes mellitus; maternal gestational diabetes mellitus; Pregnancy-Induced Diabetes
Parent terms: is a Pregnancy Complications; is a diabetes mellitus
Child terms with annotated genes: Fetal Macrosomia (11)
Evidence codes: IAGP association of genotype and phenotype; IEP expression pattern; IMP mutant phenotype; ISO sequence orthology

Genes annotated directly (94):
- Retn (resistin): ISO PMID:19408175
- Angptl6 (angiopoietin-like 6): ISO PMID:35876300
- Mbl2 (mannose-binding lectin (protein C) 2): ISO from CTD PMID:15472209
- Apod (apolipoprotein D): ISO PMID:6828336
- Men1 (multiple endocrine neoplasia 1): IMP PMID:17975067
- Gck (glucokinase): ISO from ClinVar PMID:11508276; ISO PMID:16752173; ISO PMID:8495817
- Sirt3 (sirtuin 3): ISO from CTD PMID:23956348
- Spink1 (serine peptidase inhibitor, Kazal type 1): ISO from ClinVar PMID:10691414
- Kmt2e (lysine (K)-specific methyltransferase 2E): ISO from ClinVar PMID:25741868
- Gad2 (glutamic acid decarboxylase 2): ISO PMID:18588707
- Itpr1 (inositol 1,4,5-trisphosphate receptor 1): ISO PMID:36477942
- Fgf2 (fibroblast growth factor 2): ISO from CTD PMID:20421132
- Mir29a (microRNA 29a): ISO from CTD PMID:31284700
- Cyp24a1 (cytochrome P450, family 24, subfamily a, polypeptide 1): ISO PMID:36477942
- Lztr1 (leucine-zipper-like transcriptional regulator, 1): ISO from ClinVar PMID:24362817
- Atp2b1 (ATPase, Ca++ transporting, plasma membrane 1): ISO PMID:36477942
- G6pc1 (glucose-6-phosphatase catalytic subunit 1): IEP PMID:12595588
- Lepr (leptin receptor): IAGP from MouseDO; ISO from CTD PMID:20421132
- Cyp19a1 (cytochrome P450, family 19, subfamily a, polypeptide 1): ISO from CTD PMID:20421132
- Foxm1 (forkhead box M1): IMP PMID:19833884
- Mir330 (microRNA 330): ISO from CTD PMID:31284700
- Itpr3 (inositol 1,4,5-triphosphate receptor 3): ISO PMID:36477942
- Bnip3l (BCL2/adenovirus E1B interacting protein 3-like): ISO PMID:26512955
- Cyp27b1 (cytochrome P450, family 27, subfamily b, polypeptide 1): ISO PMID:36477942
- Igf1r (insulin-like growth factor I receptor): ISO PMID:22241286
- Ar (androgen receptor): ISO from CTD PMID:20421132
- Itpr2 (inositol 1,4,5-triphosphate receptor 2): ISO PMID:36477942
- Dcn (decorin): ISO PMID:16630654
- Dnah8 (dynein, axonemal, heavy chain 8): ISO PMID:36477942
- Il10 (interleukin 10): ISO PMID:18446686
- Ryr2 (ryanodine receptor 2, cardiac): ISO PMID:36477942
- Ogg1 (8-oxoguanine DNA-glycosylase 1): ISO PMID:36477942
- Adcy5 (adenylate cyclase 5): ISO from ClinVar PMID:11310626
- Trpv5 (transient receptor potential cation channel, subfamily V, member 5): ISO PMID:36477942
- Met (met proto-oncogene, receptor tyrosine kinase): IAGP from MouseDO
- Ryr3 (ryanodine receptor 3): ISO from ClinVar PMID:10664581; ISO PMID:36477942
- Mtor (mechanistic target of rapamycin kinase): ISO from ClinVar PMID:25741868
- Cyp2r1 (cytochrome P450, family 2, subfamily r, polypeptide 1): ISO PMID:36477942
- Cplane1 (ciliogenesis and planar polarity effector 1): ISO from ClinVar PMID:25741868
- Ccl2 (C-C motif chemokine ligand 2): ISO PMID:18702087
- Ryr1 (ryanodine receptor 1, skeletal muscle): ISO PMID:36477942
- Vdr (vitamin D (1,25-dihydroxyvitamin D3) receptor): ISO PMID:36477942
- Insr (insulin receptor): ISO PMID:19179458; ISO PMID:22241286
- Ehmt1 (euchromatic histone methyltransferase 1): ISO from ClinVar PMID:28492532
- Icam1 (intercellular adhesion molecule 1): ISO PMID:17990298; ISO PMID:19343356
- Atp2b2 (ATPase, Ca++ transporting, plasma membrane 2): ISO PMID:36477942
- Atp2b3 (ATPase, Ca++ transporting, plasma membrane 3): ISO PMID:36477942
- Reln (reelin): ISO from ClinVar PMID:25741868
- Gh (growth hormone): ISO PMID:3519044
- Ddx3x (DEAD box helicase 3, X-linked): ISO from ClinVar PMID:12535527
- Pla2g6 (phospholipase A2, group VI): ISO from ClinVar PMID:16783378
- Nars2 (asparaginyl-tRNA synthetase 2 (mitochondrial)(putative)): ISO from ClinVar PMID:25741868
- Ahsg (alpha-2-HS-glycoprotein): ISO PMID:12153747
- Cacna1a (calcium channel, voltage-dependent, P/Q type, alpha 1A subunit): ISO from ClinVar PMID:11439943
- Creld1 (cysteine-rich with EGF-like domains 1): ISO from ClinVar PMID:25741868
- Inhba (inhibin beta-A): ISO PMID:14663836; ISO PMID:7852520
- Plat (plasminogen activator, tissue): ISO PMID:17259140
- Cdkal1 (CDK5 regulatory subunit associated protein 1-like 1): ISO PMID:19002430
- Trip11 (thyroid hormone receptor interactor 11): ISO from ClinVar PMID:25741868
- Mir9-1 (microRNA 9-1): ISO from CTD PMID:31284700
- Lep (leptin): ISO PMID:19269197; ISO from CTD PMID:20421132
- Nav2 (neuron navigator 2): ISO from ClinVar PMID:25741868
- Set (SET nuclear proto-oncogene): ISO from ClinVar PMID:25741868
- Raf1 (Raf1 proto-oncogene, serine/threonine kinase): ISO from ClinVar PMID:17603482
- Ccn2 (cellular communication network factor 2): ISO from CTD PMID:34175429
- Plaa (phospholipase A2, activating protein): ISO from ClinVar PMID:16199547
- S100g (S100 calcium binding protein G): ISO PMID:36477942
- Mecp2 (methyl CpG binding protein 2): ISO from ClinVar PMID:25741868
- Hbb-b1 (hemoglobin, beta adult major chain): treatment, ISO PMID:39262735
- Calb1 (calbindin 1): ISO PMID:36477942
- Ugp2 (UDP-glucose pyrophosphorylase 2): ISO from ClinVar PMID:25741868
- Ggt1 (gamma-glutamyltransferase 1): ISO PMID:18937705
- Neurog3 (neurogenin 3): ISO from ClinVar PMID:25741868
- Il6 (interleukin 6): ISO PMID:19408175
- Sars2 (seryl-aminoacyl-tRNA synthetase 2): ISO from ClinVar PMID:17576681
- Ins2 (insulin II): ISO PMID:19269197
- Tcf7l2 (transcription factor 7 like 2, T cell specific, HMG box): susceptibility, ISO PMID:18984664
- Poc1a (POC1 centriolar protein A): ISO from ClinVar PMID:25741868
- Rbp4 (retinol binding protein 4, plasma): ISO PMID:35876300
- Srrm1 (serine/arginine repetitive matrix 1): ISO PMID:24308201
- Hnf1a (HNF1 homeobox A): ISO PMID:16752173
- Fbn1 (fibrillin 1): ISO from ClinVar PMID:25741868
- Adipoq (adiponectin, C1Q and collagen domain containing): ISO from CTD PMID:15126557; ISO PMID:19626510 | treatment, ISO PMID:23608331
- Trpv6 (transient receptor potential cation channel, subfamily V, member 6): ISO PMID:36477942
- Sod2 (superoxide dismutase 2, mitochondrial): ISO from CTD PMID:23956348
- Atp5po (ATP synthase peripheral stalk subunit OSCP): ISO from ClinVar PMID:25741868
- Vars2 (valyl-tRNA synthetase 2, mitochondrial): ISO from ClinVar PMID:25741868
- Mir133a-1 (microRNA 133a-1): ISO PMID:26512955
- Dnah11 (dynein, axonemal, heavy chain 11): ISO from ClinVar PMID:17576681
- Chd7 (chromodomain helicase DNA binding protein 7): ISO from ClinVar PMID:16763960
- Acp5 (acid phosphatase 5, tartrate resistant): ISO from ClinVar PMID:21217752
- Gpx1 (glutathione peroxidase 1): ISO PMID:22342560
- Atp2b4 (ATPase, Ca++ transporting, plasma membrane 4): ISO PMID:36477942
- Uts2 (urotensin 2): susceptibility, ISO PMID:17327028

Genes annotated directly: ISO from ClinVar (4):
Kdm5b Asxl3 Dhx9 Trip12

Further genes annotated to more specific terms (11):
Ctr9, Dis3, Dis3l2, Hnf4a, Igf1, Igfbp3, Lipc, Nf1, Nynrin, Rnf135, Trim28
